Organism: Homo sapiens
Source: Rat Genome Database disease ontology annotations
Evidence codes: IAGP association of genotype and phenotype; IEP expression pattern

Genes annotated directly (4):
- IL5 (interleukin 5): resistance, IEP PMID:9697734
- CTLA4 (cytotoxic T-lymphocyte associated protein 4): susceptibility, IAGP PMID:22288822
- STAT6 (signal transducer and activator of transcription 6): severity, IAGP PMID:18273035
- CD1D (CD1d molecule): IEP PMID:22347409

Disease: urinary schistosomiasis
A schistosomiasis that involves parasitic infection of the urinary tract caused by a digenetic trematode Schistosoma haematobium causing cystitis, ureteritis, fibrosis of the bladder and haematuria, which can progress to bladder cancer.
Identifier: DOID:1394
Synonyms: bladder schistosomiasis; cystitis with bilharziasis; schistosoma haematobium; schistosoma hematobium infection; Schistosoma hematobium infectious disease; schistosomiasis due to schistosoma haematobium
Parent terms: is a urinary tract infection; is a schistosomiasis; is a bladder disease
